Organism: Homo sapiens
Source: Harmonizome dataset GeneSigDB Published Gene Signatures
Set type: PubMedID
Association: gene-PubMedID associations by PubMedID of publication reporting gene signature
Measurement: association by data aggregation

Genes (46):
- ADAMTS12 (ADAM metallopeptidase with thrombospondin type 1 motif 12)
- ALDH4A1 (aldehyde dehydrogenase 4 family member A1)
- ALK (ALK receptor tyrosine kinase)
- BEX4 (brain expressed X-linked 4)
- BOLL (boule RNA binding protein)
- CCL19 (C-C motif chemokine ligand 19)
- CITED4 (Cbp/p300 interacting transactivator with ED-rich tail 4)
- CLDN7 (claudin 7)
- CLIP4 (CAP-Gly domain containing linker protein family member 4)
- CRY1 (cryptochrome circadian regulator 1)
- CXCR5 (C-X-C motif chemokine receptor 5)
- DCT (dopachrome tautomerase)
- ELL3 (elongation factor for RNA polymerase II 3)
- FASLG (Fas ligand)
- FCER2 (Fc epsilon receptor II)
- H1-3 (H1.3 linker histone, cluster member)
- HAVCR2 (hepatitis A virus cellular receptor 2)
- IL36A (interleukin 36 alpha)
- IPO11 (importin 11)
- KIF5C (kinesin family member 5C)
- LCN12 (lipocalin 12)
- LRRC15 (leucine rich repeat containing 15)
- MANEA (mannosidase endo-alpha)
- MICU2 (mitochondrial calcium uptake 2)
- MYO1B (myosin IB)
- NEK11 (NIMA related kinase 11)
- NNAT (neuronatin)
- PDC (phosducin)
- PTN (pleiotrophin)
- RAD51D (RAD51 paralog D)
- RCC1 (regulator of chromosome condensation 1)
- RIOK3 (RIO kinase 3)
- RNF186 (ring finger protein 186)
- SDS (serine dehydratase)
- SIGLEC5 (sialic acid binding Ig like lectin 5)
- SLC16A6 (solute carrier family 16 member 6)
- TAX1BP1 (Tax1 binding protein 1)
- TG (thyroglobulin)
- TGS1 (trimethylguanosine synthase 1)
- TMEFF2 (transmembrane protein with EGF like and two follistatin like domains 2)
- TNFSF11 (TNF superfamily member 11)
- TRIP12 (thyroid hormone receptor interactor 12)
- UBASH3A (ubiquitin associated and SH3 domain containing A)
- UMOD (uromodulin)
- YPEL1 (yippee like 1)
- ZNRF1 (zinc and ring finger 1)

Gene set: 19597962-Table2
Study: PMID:19597962
Link: http://genesigdb.org/genesigdb/signaturedetail.jsp?signatureId=19597962-Table2
